Organism: Caenorhabditis elegans
Source: GTRD 18.06 (part 2 of 3)
Method: at least one ChIP-seq meta-cluster of the factor in the promoter, -1000 to +100 bp from the transcription start site

Bound genes, continued:
etr-1, ets-4, ets-6, evl-14, exc-13, exc-15, exc-5, exo-1, exoc-7, exoc-8, exos-2, exos-4.1, exos-8, exos-9, F01D4.5, F01D5.1, F01D5.12, F01D5.14, F01D5.3, F01G12.9, F01G12.t1, F01G4.6, F02C12.1, F02C12.3, F02D10.11,
F02D10.12, F02D10.14, F02D10.t2, F02E8.11, F02E8.12, F02E8.4, F02E8.8, F02E9.1, F02E9.3, F02E9.5, F07A11.13, F07A11.15, F07A11.4, F07A11.5, F07F6.8, F07H5.3, F07H5.5, F08A7.1, F08B12.4, F08B6.1, F08B6.6, F08C6.5, F08F1.3, F08F3.12, F08F3.8,
F08F8.7, F08G12.3, F08G2.10, F08G2.12, F08G2.13, F08G2.17, F08G2.4, F08G2.5, F08G5.18, F08G5.3, F08G5.t1, F08G5.t2, F08G5.t3, F09A5.11, F09A5.3, F09B12.3, F09B9.8, F09C12.2, F09C8.1, F09C8.2, F09E10.10, F09E10.14, F09E5.11, F09E5.18, F09E5.22,
F09E5.3, F09E5.9, F09F7.5, F09F7.6, F09F9.1, F09F9.3, F09G2.14, F09G2.2, F09G8.7, F10A3.10, F10A3.17, F10A3.4, F10C1.14, F10C1.17, F10C1.18, F10C1.9, F10C1.t2, F10C2.3, F10D2.13, F10D2.15, F10D2.8, F10D7.5, F10E9.11, F10E9.13, F10E9.4,
F10E9.5, F10E9.7, F10F2.10, F10G7.5, F10G7.9, F10G8.12, F11A10.6, F11A10.9, F11A6.4, F11A6.9, F11C1.1, F11C1.13, F11E6.11, F11E6.6, F11F1.1, F11G11.5, F11H8.6, F11H8.8, F12A10.1, F12D9.18, F12D9.5, F12D9.7, F12D9.t1, F12D9.t2, F12D9.t3,
F12D9.t6, F12F6.11, F12F6.13, F12F6.14, F12F6.17, F13A7.11, F13A7.14, F13B12.1, F13B12.2, F13B12.3, F13B6.2, F13C5.2, F13D11.13, F13D11.22, F13D11.7, F13D11.9, F13E6.1, F13E6.10, F13E9.13, F13E9.20, F13G3.10, F13G3.13, F13G3.14, F13H10.10, F13H10.3,
F13H10.6, F13H10.8, F13H6.11, F13H6.22, F13H6.25, F13H6.27, F13H6.6, F13H6.7, F13H6.9, F13H8.1, F13H8.11, F13H8.2, F14B4.4, F14B4.t1, F14B4.t2, F14B6.6, F14B8.5, F14B8.6, F14D12.10, F14D12.11, F14D7.6, F14F3.5, F14F7.6, F14F7.t1, F14H3.12,
F14H8.8, F15A8.11, F15A8.12, F15B9.14, F15B9.t1, F15G9.5, F15G9.8, F15G9.t1, F15G9.t2, F16A11.1, F16A11.9, F16B12.6, F16B4.4, F16F9.4, F16G10.15, F16G10.6, F17A2.t1, F17A9.4, F17B5.1, F17B5.10, F17C11.11, F17C11.12, F17C11.15, F17C11.16, F17C11.24,
F17C11.4, F17C8.10, F17C8.12, F17C8.8, F17E5.2, F17E5.6, F17H10.1, F17H10.8, F17H10.t1, F18A1.7, F18C5.10, F18C5.13, F18C5.14, F18C5.t1, F18E3.13, F18G5.6, F18G5.t2, F18H3.4, F18H3.7, F19B10.1, F19B10.13, F19B10.14, F19B2.5, F19B2.6, F19C6.11,
F19C6.8, F19C7.2, F19C7.4, F19F10.11, F19G12.4, F19G12.8, F19H6.t1, F19H8.6, F19H8.t1, F20D1.13, F20D1.15, F20D1.3, F20D12.10, F20D12.12, F20D6.5, F20G2.2, F20G2.3, F20G2.5, F20G2.7, F20G2.9, F20H11.4, F21A3.10, F21A3.11, F21A3.t2, F21C10.10,
F21C10.3, F21C10.9, F21C3.t1, F21D5.3, F21D5.7, F21F12.2, F21F3.6, F21F8.6, F21G4.1, F22A3.10, F22A3.11, F22A3.13, F22A3.16, F22A3.17, F22A3.9, F22B3.16, F22B3.20, F22B7.15, F22B7.16, F22B7.t1, F22B7.t2, F22B7.t3, F22B8.7, F22B8.9, F22D3.4,
F22D3.7, F22E12.10, F22E12.9, F22E5.17, F22F1.5, F22F1.9, F22F1.t5, F22F1.t6, F22G12.8, F22H10.2, F22H10.3, F23A7.t1, F23C8.14, F23F12.13, F23F12.3, F23H11.4, F23H12.3, F25A2.1, F25B4.3, F25B4.4, F25B4.7, F25B5.3, F25B5.6, F25B5.9, F25D1.10,
F25D1.11, F25D1.5, F25D7.8, F25E5.1, F25E5.8, F25F6.2, F25F6.3, F25F6.t2, F25H2.15, F25H2.4, F25H5.9, F25H9.7, F26A3.4, F26A3.7, F26C11.1, F26D11.12, F26D11.13, F26D11.16, F26E4.14, F26E4.16, F26E4.17, F26E4.2, F26E4.7, F26F2.7, F26F4.14,
F26F4.9, F26G1.1, F26G1.10, F26G1.11, F27C1.16, F27C1.17, F27C1.2, F27D4.4, F27D4.7, F27D9.13, F27D9.7, F27E5.9, F28A12.6, F28A12.7, F28A12.9, F28B12.1, F28C1.3, F28C10.3, F28C6.11, F28D1.13, F28E10.5, F28F5.11, F28F5.6, F28F5.t1, F28F8.12,
F28F8.9, F28F8.t3, F28H6.4, F28H6.6, F28H6.7, F28H6.9, F28H6.t1, F28H7.3, F29A7.3, F29A7.6, F29B9.11, F29C4.12, F29C4.9, F29C4.t1, F29D10.6, F29D10.7, F29D11.3, F29F11.8, F30A10.9, F30D4.1, F30F8.5, F30H5.4, F31A3.3, F31A3.5, F31A3.7,
F31C3.6, F31D4.2, F31E8.10, F31E8.15, F31E8.16, F31E8.21, F31E8.4, F31E8.8, F31E9.3, F31F4.1, F31F7.1, F31F7.5, F31F7.6, F32A11.1, F32A5.8, F32A6.12, F32A6.t1, F32B4.t1, F32B5.17, F32B5.9, F32D8.12, F32D8.13, F32D8.14, F32D8.5, F32E10.10,
F32F2.2, F32F2.3, F32G8.10, F32H2.10, F32H5.1, F33A8.11, F33C8.6, F33C8.7, F33C8.8, F33C8.9, F33D4.4, F33G12.t1, F33H12.7, F33H2.3, F35A5.10, F35A5.8, F35A5.t1, F35B12.10, F35B12.13, F35C11.4, F35C5.1, F35C8.5, F35D11.4, F35E12.10, F35E12.4,
F35E12.6, F35E12.9, F35E8.1, F35E8.10, F35E8.2, F35F10.1, F35F11.4, F35G12.7, F35G2.1, F35H8.10, F35H8.t1, F36A2.3, F36A2.7, F36A2.9, F36D3.1, F36D4.11, F36D4.5, F36G9.13, F36H1.13, F36H1.15, F36H12.14, F36H12.65, F36H12.66, F37A8.7, F37B12.3,
F37C12.10, F37C4.5, F37C4.6, F37C4.8, F37F2.2, F37F2.4, F37H8.8, F38A1.11, F38A1.17, F38A5.2, F38A6.7, F38B6.4, F38B7.15, F38B7.16, F38B7.2, F38B7.3, F38E1.6, F38E11.10, F38E11.14, F38E11.9, F38E9.8, F38G1.t2, F39B1.5, F39B1.t1, F39B2.14,
F39B2.3, F39C12.1, F39D8.3, F39E9.1, F39G3.3, F39H11.1, F40A3.7, F40B5.2, F40B5.4, F40B5.6, F40B5.7, F40E3.5, F40F11.3, F40F11.5, F40F4.7, F40F8.1, F40F9.14, F40F9.15, F40G9.5, F41A4.3, F41A4.t1, F41B5.11, F41C3.11, F41C3.7, F41C3.8,
F41D9.12, F41D9.15, F41D9.9, F41D9.t1, F41D9.t2, F41D9.t3, F41E6.15, F41E6.5, F41G3.18, F41H10.36, F41H10.4, F42A10.11, F42A10.12, F42A10.5, F42A10.6, F42A10.7, F42A10.9, F42A10.t1, F42A10.t2, F42A9.11, F42A9.17, F42C5.12, F42C5.14, F42C5.15, F42C5.16,
F42C5.4, F42D1.t1, F42F12.14, F42F12.4, F42F12.t1, F42G2.10, F42G2.5, F42G2.7, F42G2.9, F42G2.t1, F42G4.5, F42G4.6, F42G8.16, F42H10.2, F42H10.6, F43A11.8, F43C11.7, F43C9.5, F43C9.8, F43C9.t1, F43D2.7, F43E12.1, F43E12.4, F43E12.6, F43E12.t1,
F43E2.1, F43G6.14, F43G6.8, F43H9.4, F43H9.5, F44A2.10, F44A2.t1, F44A6.4, F44B9.11, F44B9.8, F44D12.17, F44E2.7, F44E2.8, F44E2.9, F44E5.4, F44E5.5, F44E7.13, F44E7.14, F44E7.15, F44E7.17, F44E7.4, F44E7.5, F44E7.9, F45B8.9, F45D3.2,
F45E1.4, F45E1.5, F45E4.6, F45F2.10, F45H7.t1, F46A8.1, F46A9.1, F46A9.10, F46A9.9, F46B6.15, F46C5.9, F46F2.10, F46F2.12, F46F3.15, F46F3.18, F46F3.23, F46F6.6, F46G10.1, F46G10.4, F46G11.11, F46G11.14, F46G11.19, F46G11.t1, F46G11.t2, F46H5.2,
F46H5.3, F46H6.8, F47B10.11, F47B10.9, F47B7.10, F47B7.2, F47B8.17, F47B8.2, F47B8.3, F47B8.4, F47C8.4, F47D12.6, F47D12.9, F47E1.13, F47E1.t1, F47G4.10, F47G4.11, F47G4.13, F47G4.9, F47G6.t1, F47H4.2, F48A11.4, F48A9.2, F48A9.5, F48C11.6,
F48C5.4, F48C5.7, F48C5.8, F48D6.5, F48D6.6, F48E3.11, F48E3.t1, F48E8.8, F48F7.5, F48F7.6, F48G7.10, F48G7.13, F48G7.4, F49C12.12, F49C12.7, F49C5.14, F49C5.15, F49C5.t2, F49C5.t3, F49C5.t4, F49D11.13, F49D11.t1, F49D11.t2, F49E12.10, F49E2.2,
F49E2.8, F49F1.13, F49F1.16, F49H12.11, F49H6.16, F52B10.11, F52B10.13, F52B10.14, F52B10.15, F52B10.6, F52B11.5, F52B5.9, F52C9.10, F52C9.t1, F52D1.2, F52D10.12, F52D10.7, F52E1.15, F52E1.2, F52E10.7, F52E10.8, F52E10.t5, F52F10.8, F52F10.9, F52G2.3,
F52G3.1, F52H2.10, F52H2.14, F52H2.3, F52H2.t1, F52H2.t2, F53A2.9, F53A9.6, F53A9.8, F53B2.8, F53B3.5, F53C11.1, F53C11.4, F53C11.5, F53C3.1, F53C3.6, F53E10.1, F53F1.14, F53F1.3, F53F1.6, F53G12.12, F53G12.16, F53H2.3, F53H2.4, F53H4.4,
F53H8.3, F54A5.5, F54B11.5, F54C4.4, F54C9.12, F54C9.14, F54C9.16, F54C9.17, F54C9.3, F54C9.9, F54D1.17, F54D10.5, F54D11.4, F54D5.22, F54D5.23, F54D5.3, F54D5.4, F54D5.9, F54D8.6, F54D8.7, F54E2.1, F54E4.11, F54E4.17, F54E7.10, F54E7.11,
F54F2.13, F54G8.6, F54H12.9, F54H5.10, F54H5.12, F54H5.14, F54H5.2, F55A11.1, F55A11.10, F55A11.11, F55A11.13, F55A11.4, F55A12.16, F55A12.5, F55B11.4, F55C10.8, F55C12.10, F55D12.2, F55F10.1, F55F8.3, F55G1.15, F55G1.19, F55G1.7, F55G11.2, F55G11.3,
F55G11.8, F55G7.1, F55G7.6, F55G7.t2, F55H12.3, F55H12.7, F56A11.12, F56A11.5, F56A12.10, F56A12.8, F56A8.10, F56A8.3, F56B3.11, F56C11.3, F56C3.t1, F56C4.4, F56C9.10, F56C9.8, F56D2.5, F56D2.9, F56D5.6, F56F10.1, F56F10.10, F56F11.4, F56F3.10,
F56F3.11, F56F3.t1, F56G4.6, F56H11.11, F56H11.9, F56H9.2, F57A10.2, F57A8.1, F57B10.16, F57B10.17, F57B9.1, F57C12.2, F57C2.5, F57F4.5, F57F4.8, F57F5.7, F57F5.t1, F57G12.1, F57G12.10, F57G12.4, F57G12.6, F57G12.8, F57G4.11, F57G8.13, F57G8.t3,
F58A3.6, F58A4.16, F58A6.1, F58A6.12, F58B3.6, F58B4.5, F58D5.t1, F58E6.17, F58E6.8, F58F12.1, F58F12.9, F58F9.3, F58F9.4, F58G1.11, F58G6.3, F58G6.7, F58H1.3, F58H1.6, F59A2.5, F59A6.11, F59A7.8, F59B1.10, F59B1.2, F59B1.6, F59B1.8,
F59B10.7, F59B2.3, F59C12.10, F59C12.11, F59C12.7, F59C12.9, F59C12.t1, F59C12.t2, F59C12.t3, F59C6.15, F59C6.18, F59C6.19, F59D12.10, F59E12.14, F59F3.10, F59F4.3, F59F5.10, F59F5.3, F59F5.4, F59F5.9, F59G1.13, F59G1.14, F59H5.5, faah-2, faah-3,
fah-1, fahd-1, famh-136, fan-1, farl-11, fars-1, fat-3, fat-6, fau-1, fbl-1, fbp-1, fbxa-105, fbxa-12, fbxa-127, fbxa-128, fbxa-134, fbxa-135, fbxa-138, fbxa-146, fbxa-15, fbxa-150, fbxa-156, fbxa-157, fbxa-158, fbxa-161,
fbxa-162, fbxa-167, fbxa-175, fbxa-176, fbxa-18, fbxa-180, fbxa-182, fbxa-189, fbxa-19, fbxa-190, fbxa-209, fbxa-219, fbxa-24, fbxa-25, fbxa-26, fbxa-27, fbxa-29, fbxa-3, fbxa-31, fbxa-32, fbxa-33, fbxa-34, fbxa-35, fbxa-37, fbxa-38,
fbxa-39, fbxa-4, fbxa-48, fbxa-49, fbxa-50, fbxa-51, fbxa-53, fbxa-54, fbxa-55, fbxa-59, fbxa-6, fbxa-60, fbxa-61, fbxa-63, fbxa-64, fbxa-70, fbxa-72, fbxa-73, fbxa-74, fbxa-76, fbxa-77, fbxa-79, fbxa-8, fbxa-80, fbxa-82,
fbxa-85, fbxa-87, fbxa-88, fbxa-89, fbxa-9, fbxa-90, fbxa-99, fbxb-58, fbxb-7, fbxb-85, fbxb-88, fbxb-96, fbxc-19, fbxc-28, fbxc-29, fbxc-33, fbxc-58, fbxl-2, fbxo-11.2, fce-2, fcho-1, fdgt-1, fdr-1, fdx-2, fib-1,
fil-1, fil-2, fip-1, fip-3, fipp-1, fipr-17, fipr-21, fkb-1, fkb-2, fkb-5, fkb-6, fkh-7, fkh-9, flap-1, flcn-1, fld-1, fln-2, flr-4, flwr-1, fmo-1, fmo-2, fmo-5, fnta-1, fntb-1, folt-2,
folt-3, fpn-1.1, fpn-1.2, frg-1, frl-1, frm-10, frm-2, frm-4, frpr-5, fshr-1, ftn-2, ftt-2, fubl-2, fubl-3, fum-1, fust-1, fut-2, fzr-1, gad-1, gad-3, gakh-1, galt-1, gana-1, gap-2, gap-3,
gba-1, gba-2, gba-4, gbas-1, gbf-1, gbh-2, gcc-1, gck-1, gclm-1, gcn-1, gcn-2, gcsh-1, gcsh-2, gcst-1, gcy-28, gcy-33, gcy-35, gcy-7, gda-1, gdh-1, gei-6, gem-4, gex-2, gex-3, gex-4,
gfi-1, gfi-2, gfi-3, gfm-1, gid-1, gid-2, gid-8, git-1, glam-1, gld-2, gld-3, gldc-1, gldi-3, gldi-7, gldi-8, gldr-2, glit-1, gln-1, glo-1, glo-3, glo-4, glp-4, glr-6, glrx-10, glt-1,
gly-12, gly-13, gly-19, gly-5, gly-6, gly-9, gmeb-1, gmpr-1, gmps-1, gna-1, gob-1, golg-4, golg-5, gon-4, gpa-1, gpa-17, gpa-7, gpa-9, gpap-1, gpc-2, gpcp-1, gpcp-2, gpdh-2, gphr-1, gpn-1,
gpx-1, gpx-7, grk-1, grl-15, grl-4, grld-1, grsp-2, gsa-1, gsox-1, gsp-1, gsp-2, gsr-1, gss-1, gst-13, gst-14, gst-18, gst-2, gst-20, gst-22, gst-26, gst-27, gst-33, gst-36, gst-38, gst-4,
gst-42, gst-43, gst-44, gst-5, gst-6, gst-7, gstk-1, gsy-1, gtbp-1, gtl-1, gtnt-12, gtnt-2, gtnt-28, gtnt-42, gtsf-1, guk-1, gut-2, gyf-1, H01A20.2, H01A20.5, H01M10.1, H03A11.2, H05C05.1, H06A10.3, H06A10.t1,
H06H21.8, H06I04.11, H06I04.12, H06I04.13, H06I04.8, H06I04.9, H08J11.11, H08J11.13, H08J11.8, H08J11.t3, H08J11.t4, H08J11.t5, H09I01.2, H09I01.4, H10D12.2, H10D18.1, H10D18.6, H10E21.1, H11E01.3, H12I19.115, H13N06.10, H13N06.9, H14A12.8, H14E04.2, H18N23.2,
H19M22.4, H20E11.1, H20E11.3, H21P03.8, H21P03.9, H22K11.8, H22K11.9, H23N18.6, H28G03.2, H34I24.2, H35B03.2, H35N09.2, H35N09.t1, H35N09.t2, H36N01.1, H36N01.4, H37A05.6, H38K22.8, H41C03.3, H43E16.1, hacd-1, hach-1, hacl-1, hadb-1, haf-3,
haf-4, haf-7, haf-9, haps-1, har-1, hars-1, hat-1, hcp-4, hcp-6, hda-1, hda-11, hda-6, hecd-1, hel-1, hex-2, hex-3, hgap-1, hgap-2, hgo-1, hgrs-1, hinf-1, hint-3, hipr-1, hir-1, his-24,
his-3, his-31, his-32, his-37, his-4, his-61, his-62, his-67, his-68, hizr-1, hlh-11, hlh-30, hmbx-1, hmg-1.1, hmg-1.2, hmg-11, hmg-4, hmg-6, hmgr-1, hmgs-1, hmit-1.1, hmit-1.3, hmp-1, hosl-1, hphd-1,
hpk-1, hpo-13, hpo-15, hpo-19, hpo-2, hpo-29, hpo-34, hpo-6, hpo-8, hpo-9, hpr-17, hpr-9, hprt-1, hrg-1, hrg-10, hrg-11.2, hrg-11.3, hrg-13, hrg-3, hrg-4, hrg-6, hrg-7, hrpa-1, hrpf-1, hrpf-2,
hrpk-1, hrpr-1, hrpu-1, hrpu-2, hsp-1, hsp-110, hsp-16.2, hsp-16.41, hsp-17, hsp-3, hsp-4, hsp-6, hsp-60, hsp-90, hsr-9, hst-2, hst-6, htz-1, hum-4, hum-5, hum-8, hxk-2, hxk-3, hyl-1, hyl-2,
hyls-1, iars-1, icap-1, icd-1, icd-2, idh-2, idhb-1, idhg-1, idhg-2, idpp-5, ifas-3, ifb-2, ifbp-1, ifc-1, ifc-2, ifd-1, ifd-2, ife-2, ifet-1, iff-1, iff-2, ifg-1, ifo-1, ifp-1, ift-81,
ify-1, ile-1, ile-2, ilkp-1, ilys-5, ima-2, imb-1, imb-2, imb-3, immp-1, immt-1, imp-2, imph-1, impt-1, ina-1, inf-1, inft-2, inpp-5K, ins-12, ins-39, ins-7, intk-1, ints-1, ints-11, ints-2,
ints-4, inx-12, inx-13, inx-15, inx-16, ipgm-1, ipla-1, ipla-2, ipla-3, ipla-6, ipla-7, ippk-1, ire-1, irg-1, irg-2, irg-3, irg-4, irg-7, irg-8, irld-13, irld-46, irx-1, iscu-1, islo-1, isp-1,
istr-1, isw-1, isy-1, itr-1, itx-1, ivd-1, ivns-1, JC8.17, jhdm-1, jmjc-1, jmjd-1.2, jmjd-4, jtr-1, jun-1, K01A12.9, K01A12.t2, K01A12.t4, K01A12.t5, K01A2.10, K01A2.4, K01B6.9, K01G5.10, K01G5.11, K02A11.7, K02A11.8,
K02A4.4, K02A4.9, K02A4.t1, K02A6.3, K02B9.6, K02B9.7, K02B9.9, K02C4.2, K02C4.5, K02C4.7, K02C4.8, K02D10.1, K02D10.3, K02D10.4, K02D10.8, K02D7.8, K02D7.t1, K02E10.4, K02E10.6, K02E2.11, K02E7.6, K02F3.15, K02F3.2, K02G10.14, K02G10.9,
K02H8.6, K03B8.15, K03B8.16, K03B8.17, K03B8.18, K03B8.t1, K03C7.11, K03C7.14, K03C7.15, K03C7.9, K03H1.19, K03H9.8, K04A8.1, K04A8.16, K04A8.t2, K04B12.2, K04B12.8, K04C1.2, K04C2.10, K04C2.11, K04C2.8, K04C2.t1, K04C2.t2, K04C2.t3, K04D7.17,
K04F10.1, K04F10.3, K04F10.7, K04G11.8, K04G2.13, K04G2.15, K04G7.1, K05B2.9, K05C4.2, K05C4.7, K05F1.10, K05F1.12, K05F6.10, K05G3.t1, K06A4.13, K06A4.7, K06A4.t1, K06A5.10, K06B9.2, K06G5.10, K06G5.5, K06G5.8, K06H7.2, K07A1.19, K07A1.t1,
K07A9.5, K07B1.4, K07B1.7, K07C10.2, K07C10.5, K07C10.6, K07C10.t1, K07C5.11, K07C5.13, K07C5.2, K07C5.3, K07D4.1, K07D4.2, K07E1.1, K07E1.2, K07E3.4, K07F5.12, K07G5.5, K07H8.14, K08A8.4, K08B12.6, K08B12.7, K08B12.8, K08B4.7, K08B5.2,
K08B5.4, K08B5.t1, K08B5.t2, K08C7.1, K08D10.14, K08D12.3, K08D8.2, K08D8.3, K08D8.4, K08D8.5, K08D8.6, K08D8.7, K08E5.11, K08E5.8, K08E7.11, K08E7.t1, K08F11.6, K08F11.7, K08F4.14, K08F4.3, K08F9.1, K08F9.3, K08F9.4, K08H2.10, K09A11.10,
K09A11.t1, K09C4.1, K09C4.10, K09C4.5, K09C8.11, K09C8.7, K09C8.t1, K09D9.1, K09E2.3, K09E9.1, K09E9.4, K09E9.5, K09E9.9, K09F5.9, K09F6.7, K09G1.1, K10B2.4, K10B3.5, K10B4.3, K10C3.10, K10D11.2, K10D11.3, K10D11.5, K10D11.6, K10D2.10,
K10D2.5, K10D6.15, K10G6.5, K10H10.11, K10H10.13, K11C4.6, K11C4.7, K11D2.1, K11D2.4, K11D9.10, K11D9.3, K11D9.7, K11E4.10, K11E4.11, K11E4.7, K11E4.9, K11E4.t1, K11E4.t2, K11E4.t3, K11E4.t5, K11E4.t6, K11G12.6, K11H12.10, K11H12.11, K11H12.12,
K11H12.13, K11H12.3, K11H12.4, K11H12.8, K11H12.t1, K11H3.5, K12B6.9, K12C11.3, K12C11.6, K12D12.5, K12G11.11, K12G11.12, K12G11.8, K12H4.5, K12H4.7, kbp-1, kbp-3, kbp-4, kbp-5, kbrl-1, kcc-1, kel-1, kel-3, kgb-1, kgb-2,
kin-10, kin-14, kin-20, klc-1, klf-1, klo-1, klo-2, klp-11, klp-13, klp-18, klp-7, knl-2, knl-3, kola-1, kola-2, kola-3, kola-4, kola-5, kqt-2, kreg-1, kri-1, krr-1, ksr-2, kvs-3, kynu-1,
lact-2, lact-3, lact-5, lact-6, lact-9, lap-1, lap-2, larp-1, larp-5, lat-1, lbp-3, lbp-4, lbp-5, lbp-6, lbp-7, ldb-1, ldh-1, lea-1, lec-1, lec-10, lec-11, lec-12, lec-4, lec-6, lec-7,
lec-9, lelo-2, lelo-4, lem-2, lem-3, lem-4, lep-2, let-23, let-383, let-391, let-413, let-522, let-607, let-630, let-7, let-70, let-721, let-767, let-805, letm-1, lev-11, lev-9, lex-1, lfe-2, lgc-11,
lgc-25, lgc-52, lgg-1, lgg-2, lgg-3, lgl-1, lgmn-1, lhgd-1, lias-1, lid-1, lido-16, lido-7, lig-4, lim-8, lin-1, lin-13, lin-15B, lin-17, lin-2, lin-23, lin-24, lin-25, lin-28, lin-35, lin-36,
lin-38, lin-40, lin-46, lin-49, lin-5, lin-53, lin-54, lin-59, lin-7, lin-9, linc-100, linc-105, linc-107, linc-108, linc-118, linc-119, linc-123, linc-125, linc-127, linc-135, linc-138, linc-143, linc-150, linc-153, linc-167,
linc-171, linc-2, linc-22, linc-27, linc-33, linc-34, linc-35, linc-38, linc-43, linc-46, linc-49, linc-53, linc-54, linc-60, linc-61, linc-69, linc-78, linc-8, linc-81, linc-83, linc-84, linc-90, linc-91, linc-92, linc-97,
lip-1, lipl-1, lipl-5, lips-5, lir-3, lis-1, lit-1, LLC1.120, lmd-2, lmp-1, lmp-2, lmtr-3, lntl-1, lon-2, lon-3, lonp-2, lpd-2, lpd-7, lpd-9, lpr-3, lpr-4, lpr-5, lpr-6, lrk-1, lro-1,
lron-10, lron-7, lron-8, lrpr-1, lsl-1, lsm-1, lsm-5, lsm-7, lst-1, lst-5, lst-6, lsy-2, lsy-22, ltah-1.2, ltd-1, luc-7L3, lys-1, lys-2, lys-4, lys-7, lys-8, lyst-1, M01A8.1, M01B12.4, M01E10.5,
M01E10.t1, M01E5.3, M01E5.4, M01E5.t1, M01F1.4, M01G12.8, M01G12.9, M01H9.3, M01H9.4, M01H9.9, M02D8.3, M02E1.1, M02F4.1, M02F4.12, M02F4.t1, M02F4.t2, M02H5.8, M03A8.3, M03A8.6, M03B6.4, M03B6.5, M03C11.3, M03F4.10, M04C3.1, M04C3.2,
M04C3.5, M04D5.3, M04F3.4, M05B5.7, M05B5.9, M106.3, M106.6, M110.3, M117.12, M163.11, M163.12, M163.13, M163.15, M163.19, M163.20, M163.t2, M176.4, M176.9, M28.10, M28.13, M28.8, M57.t1, M6.10, M7.15, M79.10,
M79.15, M88.10, maa-1, mab-10, mab-21, madd-3, madf-11, madf-6, maea-1, maf-1, mafr-1, magi-1, magu-2, mai-2, mak-1, mak-2, malt-1, manf-1, mans-1, mans-2, mans-3, maoc-1, maph-1.1, marc-6, mars-1,
mask-1, mat-1, math-10, math-15, math-17, math-18, math-20, math-22, math-24, math-27, math-34, math-35, math-37, math-38, math-39, math-40, math-41, math-45, max-2, mbf-1, mbk-1, mbk-2, mboa-6, mboa-7, mbug-1,
mca-2, mca-3, mccc-1, mce-1, mcm-10, mcm-2, mcm-3AP, mcm-4, mcm-5, mcm-6, mcrs-1, mct-3, mcu-1, mdf-2, mdh-2, mdt-1.2, mdt-18, mdt-19, mdt-22, mdt-6, mdt-9, mec-10, mec-17, mecr-1, mef-2,
meic-1, mek-1, mekk-3, mel-32, melo-1, memb-1, mes-3, mes-6, met-1, metl-1, metl-17, metl-2, metl-6, mev-1, mex-1, mff-2, mfsd-10, mfsd-11, mfsd-12, mfsd-13.1, mfsd-8.1, mfsd-8.2, mfsd-8.3, mgrn-1, mib-1,
mics-1, micu-1, micu-3, mif-1, mif-3, mif-4, mig-1, mig-10, mig-13, mig-22, mig-38, mig-5, mir-124, mir-1830, mir-1831, mir-2214, mir-2216, mir-2218.1, mir-229, mir-238, mir-239.1, mir-239.2, mir-241, mir-243, mir-253,
mir-270, mir-271, mir-354, mir-392, mir-47, mir-4815, mir-4920, mir-4929, mir-4934, mir-4936, mir-52, mir-53, mir-54, mir-55, mir-5547, mir-5549, mir-5550, mir-5551, mir-5592.1, mir-5595, mir-56, mir-58.1, mir-60, mir-61, mir-63,
mir-64, mir-65, mir-66, mir-70, mir-72, mir-75, mir-77, mir-79, mir-794, mir-80, mir-8186.2, mir-8192, mir-8194, mir-8196.1, mir-8207, mir-8209, mir-83, mir-84, mir-90, misc-1, miz-1, mlcd-1, mlk-1, mlt-3, mma-1,
mmad-1, mmcm-1, mml-1, mms-19, moa-2, mob-2, mob-3, mocs-1, moe-3, mog-1, mog-3, mog-4, mogs-1, mom-1, mop-25.1, mpc-1, mpc-2, mpdu-1, mpk-2, mppb-1, mpst-3, mpst-7, mpz-3, mpz-5, mrck-1,
mrg-1, mrp-2, mrp-5, mrpl-1, mrpl-12, mrpl-15, mrpl-17, mrpl-18, mrpl-23, mrpl-28, mrpl-34, mrpl-35, mrpl-36, mrpl-37, mrpl-40, mrpl-44, mrpl-45, mrpl-47, mrpl-49, mrpl-55, mrpl-58, mrpr-1, mrps-10, mrps-16, mrps-17,
mrps-21, mrps-24, mrps-31, mrps-7, mrt-2, msp-52, msra-1, mstr-2, mtch-1, mtcu-2, mtl-2, mtm-3, mtm-5, mtm-9, mtr-4, mtss-1, mtx-1, mua-6, mus-101, mut-15, mut-16, mut-7, mvb-12, mvk-1, myrf-1,
nap-1, nape-1, nape-2, nars-1, nas-10, nas-19, nas-24, nas-29, nas-39, nasp-2, natb-1, natc-1, nath-10, nbet-1, nceh-1, nck-1, ncl-1, ncr-1, ncs-2, ncs-5, ncx-6, ncx-7, ndab-1, ndab-2, ndc-80,
ndk-1, ndua-13, ndua-2, ndua-8, ndub-3, ndub-7, ndub-8, nduc-2, nduf-11, nduf-2.2, nduf-6, nduf-9, ndus-8, nduv-3, ndx-6, nekl-3, nep-17, nep-22, nep-26, nex-1, nex-2, nfm-1, nfx-1, nfya-1, nfyc-1,
ngat-1, nhl-2, nhl-3, nhr-104, nhr-105, nhr-106, nhr-108, nhr-109, nhr-11, nhr-112, nhr-115, nhr-116, nhr-117, nhr-119, nhr-121, nhr-123, nhr-13, nhr-130, nhr-131, nhr-132, nhr-133, nhr-134, nhr-135, nhr-137, nhr-142,
nhr-143, nhr-144, nhr-151, nhr-152, nhr-154, nhr-168, nhr-170, nhr-172, nhr-173, nhr-176, nhr-177, nhr-178, nhr-182, nhr-184, nhr-193, nhr-195, nhr-202, nhr-203, nhr-206, nhr-207, nhr-208, nhr-209, nhr-22, nhr-225, nhr-226,
nhr-228, nhr-231, nhr-232, nhr-237, nhr-247, nhr-25, nhr-255, nhr-256, nhr-291, nhr-3, nhr-31, nhr-32, nhr-34, nhr-45, nhr-46, nhr-47, nhr-48, nhr-49, nhr-50, nhr-55, nhr-56, nhr-57, nhr-58, nhr-64, nhr-65,
nhr-68, nhr-69, nhr-79, nhr-8, nhr-80, nhr-84, nhr-85, nhr-86, nhr-88, nhr-90, nhr-94, nhr-95, nhr-97, nhr-98, nhr-99, nhx-2, nhx-5, nid-1, nifk-1, nipa-1, nipi-3, nit-1, nkat-3, nkcc-1, nlt-1,
nmad-1, nmat-2, nmgp-1, nmt-1, noca-1, nog-1, nol-10, nol-56, nol-58, nola-3, nono-1, nop-1, nos-3, nosr-1, nphp-4, npp-10, npp-12, npp-13, npp-14, npp-16, npp-18, npp-19, npp-20, npp-22, npp-25,
npp-3, npp-6, npp-7, npp-8, npp-9, npr-23, npr-30, nprt-1, nra-2, nra-4, nrde-2, nrde-4, nrf-6, nse-1, nse-4, nsf-1, nspa-9, nspc-17, nspd-7, nspe-8, nspg-10, nspg-12, nspg-14, nspg-6, nspg-9,
nsph-1.2, nsph-2, nssp-20, nstp-6, nstp-8, nsun-1, nsun-5, nsy-1, nta-1, ntfc-1, ntl-11, ntl-2.1, nuaf-1, nubp-1, nucb-1, nucl-1, num-1, nuo-1, nuo-2, nurf-1, nxf-1, nxt-1, nyn-2, oac-14, oac-18,
oac-20, oac-3, oac-31, oac-32, oac-49, oac-50, oac-53, oac-54, oac-6, oac-7, oatr-1, obr-4, ocr-3, ocrl-1, odd-1, oga-1, ogdh-1, ogt-1, orc-5, osgn-1, osta-3, ostf-4, otpl-3, otub-2, paa-1,
pab-1, pab-2, pabp-2, paf-2, pafo-1, paic-1, pak-2, pals-14, pals-19, pals-2, pals-20, pals-22, pals-24, pals-31, pals-32, pals-39, pals-6, paml-2, panl-3, pap-1, papl-1, paqr-1, paqr-2, par-2, par-3,
par-5, pars-2, pas-3, pas-4, pas-5, pash-1, patr-1, pbrm-1, pbs-1, pbs-2, pbs-3, pbs-7, pcaf-1, pccb-1, pcf-11, pch-2, pcmd-1, pcn-1, pcp-1, pcp-2, pcp-3, pcp-4, pcrg-1, pcs-1, pcyt-1,
pcyt-2.1, PDB1.1, pde-12, pde-6, pdhk-2, pdi-1, pdi-2, pdi-3, pdi-6, pdr-1, pdtf-1, pdxk-1, peb-1, penr-1, pept-1, perm-3, pes-4, pes-5, pes-9, pfas-1, pfd-1, pfd-5, pfd-6, pfkb-1.1, pfs-2

Factor: fos-1 (Transcription factor fos-1)
